detection of UV (GO:0009589)
Rattus norvegicus, miEAA, GO Annotations indirect mature

microRNAs (1):
rno-miR-210-3p
